Disease: cystic renal dysplasia
Species: Xenopus tropicalis
Database: Alliance of Genome Resources disease annotations
Description: A cystic kidney disease characterized by nonsyndromic diffuse cystic dysplasia of the kidneys that has material basis in heterozygous mutation in the BICC1 gene on chromosome 10q21.1. The same mutation maybe found in unaffected parents suggesting incomplete penetrance of the disorder or that additional environmental factors are required for development of the disorder.
Identifier: DOID:0111682
Synonyms: BICC1-RELATED CONDITION; CYSRD; diffuse cystic renal dysplasia; susceptibility to cystic renal dysplasia
Parent terms: is a autosomal dominant disease; is a cystic kidney disease
Evidence codes: IEA electronic annotation

Associated genes (1):
- bicc1 (BicC family RNA binding protein 1): implicated via orthology, IEA based on BICC1 (Hsa)
